Organism: Homo sapiens
Source: Enrichr library Orphanet Augmented 2021
Set type: genes associated with a disease
Resource: http://www.orphadata.org/

Genes (101):
ACAP1, ANTXRLP1, BLK, BTLA, CCR7, CD2, CD247, CD27, CD28, CD3D, CD3E, CD40LG, CD48, CD5, CD52, CD6, CD79A, CD79B, CEACAM21, CORO1A, CXCR3, CYTIP, FCMR, FCRL3, GPR174,
GRAP, GZMA, GZMB, GZMH, GZMK, GZMM, HCST, ICAM3, ICOS, IGHD, IGHM, IL16, IL2RB, IL2RG, ITGB7, KLRB1, LAT, LCK, LSP1, LTA, LTB, MS4A1, NCR3, NKG7, P2RY10,
P2RY8, PRF1, PTPRCAP, PVRIG, PYHIN1, RASAL3, S1PR4, SASH3, SELL, SELPLG, SEPTIN1, SH2D1A, SIRPG, SIT1, SKAP1, SLAMF1, SLAMF6, SP140, TAGAP, TAPBPL, TBC1D10C, TBX21, TIGIT, TRAC, TRAF3IP3,
TRAT1, TRAV14DV4, TRAV16, TRAV17, TRAV19, TRAV2, TRAV20, TRAV21, TRAV22, TRAV23DV6, TRAV25, TRAV27, TRAV29DV5, TRAV3, TRAV4, TRAV5, TRBC1, TRBC2, TRBV18, TRBV19, TRBV2, TRBV27, TRBV9, TRDC, UBASH3A,
ZAP70

Gene list: Combined immunodeficiency due to CD27 deficiency ORPHA:238505
